GO term: stem cell differentiation
Species: Rattus norvegicus
Database: Gene Ontology annotations
Description: The process in which a relatively unspecialized cell acquires specialized features of a stem cell. A stem cell is a cell that retains the ability to divide and proliferate throughout life to provide progenitor cells that can differentiate into specialized cells.
Identifier: GO:0048863
Parent terms: is a cell differentiation
Child terms with annotated genes: cardioblast differentiation (14); neural crest cell differentiation (79); stem cell development (75); stem cell fate commitment (6); hematopoietic stem cell differentiation (30); squamous basal epithelial stem cell differentiation involved in prostate gland acinus development (2); hepatoblast differentiation (3); mesenchymal stem cell differentiation (5); respiratory basal cell differentiation (2)
Aspect: biological process
Evidence codes: IBA biological aspect of ancestor; IEA electronic annotation; IEP expression pattern; IMP mutant phenotype; ISO sequence orthology; ISS sequence or structural similarity

Genes annotated directly (9):
- Bglap (bone gamma-carboxyglutamate protein): involved in, IEP PMID:19840645
- Gpm6a (glycoprotein m6a): involved in, ISS; IEA; ISO
- Lif (LIF, interleukin 6 family cytokine): acts upstream of or within, ISO | involved in, ISO
- Msx1 (msh homeobox 1): acts upstream of or within, ISO | involved in, IEA
- Nanog (Nanog homeobox): acts upstream of or within, ISO | involved in, IEP PMID:22211239
- Nelfb (negative elongation factor complex member B): involved in, IBA; IEA; ISO
- Pdx1 (pancreatic and duodenal homeobox 1): involved in, IMP PMID:18253862; IEP PMID:19382247
- Pou5f1 (POU class 5 homeobox 1): acts upstream of or within, ISO | involved in, ISO
- Sox10 (SRY-box transcription factor 10): involved in, IEP PMID:12691661

Genes annotated directly: involved in, ISS; ISO (5):
Dnmt3l, Ell3, Osr1, Psmd11, Setd6

Genes annotated directly: involved in, ISO (14):
Bmp4 Epcam Esr1 Jarid2 Kit Lin28a Mettl5 Pax2 Phf5a Smad1 Smad9 Sox21 Zfp281 Zic3

Genes annotated directly: involved in, IEA; ISO (8):
- Foxo4 (forkhead box O4)
- Epop (elongin BC and polycomb repressive complex 2 associated protein)
- Mtf2 (metal response element binding transcription factor 2)
- Phf19 (PHD finger protein 19)
- Hmga2 (high mobility group AT-hook 2)
- Smad5 (SMAD family member 5)
- Pum1 (pumilio RNA-binding family member 1)
- Setd2 (SET domain containing 2, histone lysine methyltransferase)

Genes annotated directly: acts upstream of or within, ISO (15):
- A2m (alpha-2-macroglobulin)
- Etv4 (ETS variant transcription factor 4)
- Hesx1 (HESX homeobox 1)
- Hoxa7 (homeobox A7)
- Hoxd4 (homeo box D4)
- Ift80 (intraflagellar transport 80)
- L3mbtl2 (L3MBTL histone methyl-lysine binding protein 2)
- Msx2 (msh homeobox 2)
- Runx2 (RUNX family transcription factor 2)
- Shc4 (SHC adaptor protein 4)
- Sox17 (SRY-box transcription factor 17)
- Sox2 (SRY-box transcription factor 2)
- Tcf7l1 (transcription factor 7 like 1)
- Ttyh1 (tweety family member 1)
- Vsir (V-set immunoregulatory receptor)

Further genes annotated to more specific terms (135):
- Fgfr2 (fibroblast growth factor receptor 2)
- Msi2 (musashi RNA-binding protein 2)
- Krt18 (keratin 18)
- Ctnnb1 (catenin beta 1)
- Ext1 (exostosin glycosyltransferase 1)
- Edn1 (endothelin 1)
- Terc (telomerase RNA component)
- Sema3c (semaphorin 3C)
- Hif1a (hypoxia inducible factor 1 subunit alpha)
- Ece2 (endothelin-converting enzyme 2)
- Cdh2 (cadherin 2)
- Mir99a (microRNA 99a)
- Gfap (glial fibrillary acidic protein)
- Mir125b1 (microRNA 125b-1)
- Cited2 (Cbp/p300 interacting transactivator with ED-rich tail 2)
- Hnf1b (HNF1 homeobox B)
- Pax6 (paired box 6)
- Ptprc (protein tyrosine phosphatase, receptor type, C)
- Klhl12 (kelch-like family member 12)
- Rdh10 (retinol dehydrogenase 10)
- Mir346 (microRNA 346)
- Mllt3 (MLLT3, super elongation complex subunit)
- Mir130a (microRNA 130a)
- Rbpj (recombination signal binding protein for immunoglobulin kappa J region)
- Ednrb (endothelin receptor type B)
- Pef1 (penta-EF hand domain containing 1)
- Gbx2 (gastrulation brain homeobox 2)
- Ankrd11 (ankyrin repeat domain 11)
- Hes1 (hes family bHLH transcription factor 1)
- Tal1 (TAL bHLH transcription factor 1, erythroid differentiation factor)
- Ndufs6 (NADH:ubiquinone oxidoreductase subunit S6)
- Tbx1 (T-box transcription factor 1)
- Mir155 (microRNA 155)
- Mir542-2 (microRNA mir-542-2)
- Zeb2 (zinc finger E-box binding homeobox 2)
- Sox18 (SRY-box transcription factor 18)
- Lrp6 (LDL receptor related protein 6)
- Tp63 (tumor protein p63)
- Frzb (frizzled-related protein)
- Erbb4 (erb-b2 receptor tyrosine kinase 4)
- Folr1 (folate receptor alpha)
- Foxc1 (forkhead box C1)
- Foxa1 (forkhead box A1)
- Pitx2 (paired-like homeodomain 2)
- Eomes (eomesodermin)
- Grem1 (gremlin 1, DAN family BMP antagonist)
- Pax3 (paired box 3)
- Mir126a (microRNA 126a)
- Otud5 (OTU deubiquitinase 5)
- Wnt7a (Wnt family member 7A)
- Rbm10 (RNA binding motif protein 10)
- Mef2c (myocyte enhancer factor 2C)
- Myocd (myocardin)
- Ercc2 (ERCC excision repair 2, TFIIH core complex helicase subunit)
- Mir181c (microRNA 181c)
- Isl1 (ISL LIM homeobox 1)
- Sema3a (semaphorin 3A)
- Mapk3 (mitogen activated protein kinase 3)
- Sfrp1 (secreted frizzled-related protein 1)
- Coro1c (coronin 1C)
- Ovol2 (ovo-like zinc finger 2)
- Notch1 (notch receptor 1)
- Sema3f (semaphorin 3F)
- Edn3 (endothelin 3)
- Tp53 (tumor protein p53)
- Sp7 (Sp7 transcription factor)
- Wnt7b (Wnt family member 7B)
- Tbxt (T-box transcription factor T)
- Smo (smoothened, frizzled class receptor)
- Lama5 (laminin subunit alpha 5)
- Chd2 (chromodomain helicase DNA binding protein 2)
- Cdk6 (cyclin-dependent kinase 6)
- Ggt1 (gamma-glutamyltransferase 1)
- Pdcd6 (programmed cell death 6)
- Tcof1 (treacle ribosome biogenesis factor 1)
- Hoxb4 (homeo box B4)
- Efnb1 (ephrin B1)
- Six1 (SIX homeobox 1)
- Mir125b2 (microRNA 125b-2)
- Phox2b (paired-like homeobox 2b)
- Fancb (FA complementation group B)
- Gdnf (glial cell derived neurotrophic factor)
- Kitlg (KIT ligand)
- Rest (RE1-silencing transcription factor)
- Aldh1a2 (aldehyde dehydrogenase 1 family, member A2)
- Dicer1 (dicer 1 ribonuclease III)
- Sema3d (semaphorin 3D)
- Abcg2 (ATP binding cassette subfamily G member 2)
- Cyp26a1 (cytochrome P450, family 26, subfamily a, polypeptide 1)
- Foxc2 (forkhead box C2)
- Hhex (hematopoietically expressed homeobox)
- Nrtn (neurturin)
- Lmbr1l (limb development membrane protein 1-like)
- Hand2 (heart and neural crest derivatives expressed 2)
- Batf (basic leucine zipper ATF-like transcription factor)
- Fgf19 (fibroblast growth factor 19)
- Sox8 (SRY-box transcription factor 8)
- Fbxo21 (F-box protein 21)
- Ednra (endothelin receptor type A)
- Tbx2 (T-box transcription factor 2)
- Phactr4 (phosphatase and actin regulator 4)
- Twist1 (twist family bHLH transcription factor 1)
- Acvr1 (activin A receptor type 1)
- Tgfb2 (transforming growth factor, beta 2)
- Mapk1 (mitogen activated protein kinase 1)
- Tfap2a (transcription factor AP-2 alpha)
- Ret (ret proto-oncogene)
- Bmpr1a (bone morphogenetic protein receptor type 1A)
- Srf (serum response factor)
- Cfl1 (cofilin 1)
- Arb2a (ARB2 cotranscriptional regulator A)
- Jag1 (jagged canonical Notch ligand 1)
- Fn1 (fibronectin 1)
- Nrp1 (neuropilin 1)
- Mir542-3 (microRNA mir-542-3)
- Fgf2 (fibroblast growth factor 2)
- Cdc42 (cell division cycle 42)
- Nrg1 (neuregulin 1)
- Wnt10a (Wnt family member 10A)
- Smad4 (SMAD family member 4)
- Cyp26c1 (cytochrome P450, family 26, subfamily C, polypeptide 1)
- Radil (Rap associating with DIL domain)
- Shh (sonic hedgehog signaling molecule)
- Xrcc5 (X-ray repair cross complementing 5)
- Mir193b (microRNA 193b)
- Snai2 (snail family transcriptional repressor 2)
- Gsc (goosecoid homeobox)
- Htr2b (5-hydroxytryptamine receptor 2B)
- Sox9 (SRY-box transcription factor 9)
- Ufl1 (Ufm1-specific ligase 1)
- Mir542 (microRNA 542)
- Nrp2 (neuropilin 2)
- Nolc1 (nucleolar and coiled-body phosphoprotein 1)
- Ccdc88c (coiled-coil and HOOK domain protein 88C)
- Kbtbd8 (kelch repeat and BTB domain containing 8)
